Regulator (lncRNA or gene): SCAMP1-TV2 (secretory carrier membrane protein 1)
Species: Homo sapiens
Database: LncTarD

Positively regulated targets (1):
- INSM1 (INSM transcriptional repressor 1): Breast cancer, interact with protein, cell proliferation(+);cell invasion(+);cell migration(+);apoptosis process(-); PMID 32670859

Negatively regulated targets (1):
- PUM2 (pumilio RNA binding family member 2): Breast cancer, interact with protein, cell proliferation(+);cell invasion(+);cell migration(+);apoptosis process(-); PMID 32670859
